# intrauterine growth retardation

Organism: Homo sapiens
Source: Harmonizome dataset HPO Gene-Disease Associations
Set type: phenotype
Association: gene-phenotype associations by mapping disease genes to disease phenotypes
Measurement: association by data aggregation

An abnormal restriction of fetal growth with fetal weight below the tenth percentile for gestational age. (Human Phenotype Ontology, HP_0001511)

Genes (232):
BLM ERCC4 PLOD3 PKLR FLNB SKIC3 LETM1 FAM111A ZNF335 H19 ERCC6 TBCE CEP57 SMC3 TBX4 FIG4 SMARCA4 RAF1 STRA6 OBSL1 KANSL1 ABCC8 CEP152 SEMA5A DKC1
ERCC2 PDGFB STT3B CDKN1C CCDC8 PHGDH DNAJC19 ORC6 SFXN4 PALB2 RAB18 CDC6 SLC20A2 PSAT1 RAB3GAP1 RAD21 BMPER PIK3R1 RARB ZFP57 INSR COMT IBA57 LEMD3 SLC26A2
TTC7A CUL7 FGFR3 CTDP1 NKX2-5 SMARCE1 GFM1 NIN EMG1 CHRND TERC DHCR24 FANCG ARID1B FMR1 ARID1A RIPK4 HYLS1 PDE4D EVC2 GLI3 DOK7 PDE6D FANCC SMARCA2
HMGA2 IGHMBP2 CITED2 HES7 FANCB CTC1 MKS1 TERT GDF1 FANCL KIF5C RECQL4 CHL1 BCR TUBGCP6 FANCD2 NODAL BRAF CRBN RFX6 IGF1R GBA1 HDAC6 ERCC5 NSDHL
BRIP1 PDX1 CNTN4 TMEM70 GJA5 UBR1 TRIM37 FANCA DHCR7 NOP10 RAD51C TBX1 CTNND2 PSPH HDAC8 PTF1A NSD2 RBM10 SMAD4 IFIH1 RAPSN PCNT KIF2A ZMPSTE24 ADAMTSL2
TBC1D20 BUB1B SMARCAL1 FANCM CRKL IGF1 HIRA EPHX1 NSUN2 ORC1 GP1BB GATA6 LMNA FBN1 ORC4 TSFM ERCC8 PDGFRB PEX5 RNASEH2A WNT7A EIF2AK3 RTEL1 PIEZO2 NIPBL
FTO ABCD3 EVC ALG1 INS UFD1 SOX11 NHP2 ABCB7 ERCC1 RNU4ATAC SEMA3E WRAP53 USB1 TCTN3 SRCAP MBTPS2 RPS19 FANCF TFAP2A PYCR1 SKIC2 B3GLCT FLVCR2 BUB3
MAPK1 VPS13B LIFR DDX11 NBN SHH CHRNG RB1 TBX6 NELFA PTPN11 ATRIP TINF2 SMARCB1 ALX4 FGFR1 ASXL1 JAG1 FAM20C CHRNA1 PTDSS1 GLIS3 FANCI VTI1A FANCE
TBX2 ATP7A MESP2 ATP6V0A2 SC5D LFNG SLX4 GATA5 GATA4 ATR KCNJ11 GCK ESCO2 WASHC5 BCS1L LIG4 UQCC2 CDT1 SMC1A ALDH18A1 MCM4 BRCA2 ZFPM2 ARVCF RAB3GAP2
BUB1 CPAP CHD7 HOXD13 HHAT DLL3 RBBP8

Link: http://compbio.charite.de/hpoweb/showterm?id=HP:0001511
